negative regulation of proteasomal protein catabolic process
Sus scrofa, Gene Ontology annotations

Any process that stops, prevents or reduces the frequency, rate or extent of proteasomal protein catabolic process.

Identifier: GO:1901799
Synonyms: down regulation of proteasomal protein catabolic process; down regulation of proteasome-mediated protein catabolic process; down regulation of proteasome-mediated protein catabolism; down-regulation of proteasomal protein catabolic process; down-regulation of proteasome-mediated protein catabolic process; down-regulation of proteasome-mediated protein catabolism
Parent terms: is a negative regulation of protein catabolic process; is a regulation of proteasomal protein catabolic process
Regulates: negatively regulates proteasomal protein catabolic process
Child terms with annotated genes: negative regulation of proteasomal ubiquitin-dependent protein catabolic process (29); negative regulation of ERAD pathway (4)
Aspect: biological process
Evidence codes: IBA biological aspect of ancestor; IEA electronic annotation

Genes annotated directly (2):
- PSMF1 (proteasome inhibitor subunit 1): involved in, IBA; IEA
- OPHN1 (oligophrenin 1): involved in, IBA

Genes annotated directly: involved in, IEA (4):
- ALAD (aminolevulinate dehydratase)
- LAMP3 (lysosome associated membrane protein 3)
- MARCHF7 (membrane associated ring-CH-type finger 7)
- PRKCG (protein kinase C gamma)

Further genes annotated to more specific terms (33):
AQP11, BAG6, CAMLG, CBX4, CCAR2, DDRGK1, EIF3H, FBXO32, GIPC1, HFE, KAT2A, KLHL40, MAP1A, N4BP1, NOP53, OGT, PHF20L1, RPL11, STK33, STYX, SVIP, TAF9, TLK2, TRIM39, UBXN1,
UCHL5, USP14, USP25, USP38, USP5, USP7, USP9X, WAC
